PC(16:1(9Z)/24:1(15Z))
Homo sapiens, Harmonizome dataset HMDB Metabolites of Enzymes

Link: http://www.hmdb.ca/metabolites/HMDB08026
Set type: metabolite
Association: protein-metabolite associations by manual literature curation
Measurement: association by literature curation

Genes (77):
- ABCB4 (ATP binding cassette subfamily B member 4)
- APOA5 (apolipoprotein A5)
- ARFGAP1 (ARF GTPase activating protein 1)
- ATP10A (ATPase phospholipid transporting 10A (putative))
- ATP10B (ATPase phospholipid transporting 10B (putative))
- ATP10D (ATPase phospholipid transporting 10D (putative))
- ATP11A (ATPase phospholipid transporting 11A)
- ATP11B (ATPase phospholipid transporting 11B (putative))
- ATP11C (ATPase phospholipid transporting 11C (ATP11C blood group))
- ATP8A1 (ATPase phospholipid transporting 8A1)
- ATP8A2 (ATPase phospholipid transporting 8A2)
- ATP8B1 (ATPase phospholipid transporting 8B1)
- ATP8B2 (ATPase phospholipid transporting 8B2)
- ATP8B3 (ATPase phospholipid transporting 8B3)
- ATP8B4 (ATPase phospholipid transporting 8B4 (putative))
- ATP9A (ATPase phospholipid transporting 9A)
- BDH1 (3-hydroxybutyrate dehydrogenase 1)
- CEPT1 (choline/ethanolamine phosphotransferase 1)
- CHKA (choline kinase alpha)
- CHPT1 (choline phosphotransferase 1)
- CLC (Charcot-Leyden crystal galectin)
- LCAT (lecithin-cholesterol acyltransferase)
- LPCAT1 (lysophosphatidylcholine acyltransferase 1)
- LPCAT2 (lysophosphatidylcholine acyltransferase 2)
- LPCAT3 (lysophosphatidylcholine acyltransferase 3)
- LRAT (lecithin retinol acyltransferase)
- LYPLA1 (lysophospholipase 1)
- LYPLA2 (lysophospholipase 2)
- MOGAT2 (monoacylglycerol O-acyltransferase 2)
- PCTP (phosphatidylcholine transfer protein)
- PCYT1A (phosphate cytidylyltransferase 1A, choline)
- PCYT1B (phosphate cytidylyltransferase 1B, choline)
- PEBP1 (phosphatidylethanolamine binding protein 1)
- PEBP4 (phosphatidylethanolamine binding protein 4)
- PEMT (phosphatidylethanolamine N-methyltransferase)
- PITPNA (phosphatidylinositol transfer protein alpha)
- PITPNB (phosphatidylinositol transfer protein beta)
- PITPNM1 (phosphatidylinositol transfer protein membrane associated 1)
- PITPNM2 (phosphatidylinositol transfer protein membrane associated 2)
- PITPNM3 (PITPNM family member 3)
- PLA2G10 (phospholipase A2 group X)
- PLA2G12A (phospholipase A2 group XIIA)
- PLA2G12B (phospholipase A2 group XIIB)
- PLA2G15 (phospholipase A2 group XV)
- PLA2G1B (phospholipase A2 group IB)
- PLA2G2A (phospholipase A2 group IIA)
- PLA2G2C (phospholipase A2 group IIC)
- PLA2G2D (phospholipase A2 group IID)
- PLA2G2E (phospholipase A2 group IIE)
- PLA2G2F (phospholipase A2 group IIF)
- PLA2G3 (phospholipase A2 group III)
- PLA2G4A (phospholipase A2 group IVA)
- PLA2G4B (phospholipase A2 group IVB)
- PLA2G4C (phospholipase A2 group IVC)
- PLA2G4D (phospholipase A2 group IVD)
- PLA2G4E (phospholipase A2 group IVE)
- PLA2G4F (phospholipase A2 group IVF)
- PLA2G5 (phospholipase A2 group V)
- PLA2G6 (phospholipase A2 group VI)
- PLB1 (phospholipase B1)
- PLCD3 (phospholipase C delta 3)
- PLD1 (phospholipase D1)
- PLD2 (phospholipase D2)
- PLD3 (phospholipase D family member 3)
- PLD4 (phospholipase D family member 4)
- PLD6 (phospholipase D family member 6)
- PLSCR1 (phospholipid scramblase 1)
- PLSCR2 (phospholipid scramblase 2)
- PLSCR3 (phospholipid scramblase 3)
- PLSCR4 (phospholipid scramblase 4)
- PLSCR5 (phospholipid scramblase family member 5)
- PLTP (phospholipid transfer protein)
- PNPLA6 (patatin like domain 6, lysophospholipase)
- PTDSS1 (phosphatidylserine synthase 1)
- SCGB1A1 (secretoglobin family 1A member 1)
- SGMS1 (sphingomyelin synthase 1)
- SGMS2 (sphingomyelin synthase 2)
